Jensen DISEASES
Organism: Homo sapiens
Source: Enrichr
Each entry lists genes associated with a disease.

## Hyperargininemia
Genes: HMGCL, ACADM, NACC1, ACADL, ASL, SLC25A15

## Hyperinsulinemic hypoglycemia
Genes: GLUD1, SLC16A1, KCNJ11, HNF1A, ABCC8, HNF4A, HADH, GCK

## Hyperlysinemia
Genes: AASS, PC, PTPRZ1, NADK2, OTC

## Hypersensitivity reaction type II disease
Genes: LBH, OS9, IFI16, ANKRD55, PHF19

## Hypervitaminosis A
Genes: SDS, TTR, CYB5R2, RPL22, EGFLAM, SLCO2A1, CASS4

## Hypervitaminosis D
Genes: KL, PTH, CYP27B1, VDR, GALNT3, TRPV5, TRPV6

## Hypoactive sexual desire disorder
Genes: SULT2A1, AP1G1, SEMA3F-AS1, HSD17B2, HTR2A, HTR2B, PDE5A, HTR1A

## Hypochondriasis
Genes: CETN1, WFDC1, F2, SPTSSB, GATA3, MFF, PHEX

## Hypochromic anemia
Genes: NDFIP1, SLC25A28, NCKAP1L, SLC34A1, ARHGEF3

## Hypogonadotropism
Genes: KISS1, PROKR2, SHKBP1, DEPP1, KISS1R, ANOS1, TAC3, GNRH1

## Hypopharynx cancer
Genes: HSA-MIR-29B-1-5P, MMP8, LVRN, REG3G, B3GNT5, HSA-MIR-222-5P

## Hypophosphatemia
Genes: SLC34A3, CLCN5, ENPP1, DMP1, FGF23

## IMAGe syndrome
Genes: NNT, RAB2A, KCNQ1OT1, LHX8, MCM4, LHX6

## Idiopathic pulmonary fibrosis
Genes: SFTPC, TERT, ELMOD2, SFTPA1, SFTPA2, MICA

## Ileocolitis
Genes: GPX1, GPX2, PLA2G4E, SLC30A4, PLA2G4B, DNAJC17

## Impetigo
Genes: PRRT1, EDNRB, HSF4, DSG3, DSG4, SKA2, SUMF2

## Impotence
Genes: F13B, DCLK3, PHACTR2, PDK1, ROBO1

## Inclusion conjunctivitis
Genes: OVGP1, TXLNA, CD79A, CKAP2, TMBIM6, CD40LG, PLD3

## Incontinentia pigmenti achromians
Genes: FXR2, DLX3, PTER, AKT3, IGF2

## Infantile myofibromatosis
Genes: NOTCH3, NTRK3, PDGFRB, NDRG4, CARMIL2, PMS2

## Infantile onset spinocerebellar ataxia
Genes: SLC25A4, SLF2, ACTN2, MRE11, INA, ATCAY

## Inflammatory bowel disease
Genes: HERC2, ATG16L1, PTGER4, IL12B, IRGM, NKX2-3, ZNF300

## Intermediate coronary syndrome
Genes: TENM1, PPP4R2, LZTS1, CLEC14A, RCSD1

## Intestinal atresia
Genes: APC, RFX6, FAM3C, FGF10, ARID3B, HOXA2

## Intestinal perforation
Genes: SLCO3A1, DEFA4, HSA-MIR-431-5P, HSA-MIR-194-3P, TRPC4AP

## Intestinal volvulus
Genes: KCNE1, SRCIN1, L3MBTL3, CLMP, LHFPL5, LAX1

## Intracranial hypertension
Genes: GHR, DPRX, FOSB, SPIN4, NEXN, KANTR, ASAH1, APCDD1

## Intracranial hypotension
Genes: EBNA1BP2, FXYD5, OGG1, HSF4, RFX1, CASS4, NT5C3A, SDSL

## Intraductal papilloma
Genes: MIR4484, DOCK4, MFSD1, MIR3646, ARMC8

## Invasive aspergillosis
Genes: CRHR1, FBXO15, MSMO1, CALM2, PLB1, CALM1

## Inverted papilloma
Genes: SERPINB4, MT2A, SRCIN1, FSCN1, FSCN3, MSX2

## Iridogoniodysgenesis syndrome
Genes: FOXC1, PIGN, CD27, BARX1, PITX2, PIGG, PIGW

## Iris disease
Genes: PEX19, TYRP1, ELN, CLU, LOXL1, FBN1, CRYAA, PHEX

## Irritant dermatitis
Genes: OR2B3, FABP5, LCE2B, VNN3P, LCE3A, LCE5A, TRIM10

## Japanese encephalitis
Genes: PRNT, GJA3, DPT, PARTICL, RGS11, TUBE1

## Juvenile polyposis syndrome
Genes: MINPP1, STK11, SMAD4, PTEN, MUTYH

## Juvenile rheumatoid arthritis
Genes: TIMMDC1, VTCN1, JMJD1C, TSBP1, FAM169BP

## KBG syndrome
Genes: RAD21, NIPBL, ANKRD11, ZNF778, SMC1A, HDAC8, SMC3

## Keratoconjunctivitis
Genes: IL5, IL4, CCL11, VIPR1, IL13, PSEN2, RNASE3, PLD3

## Keratoconjunctivitis sicca
Genes: IL10, CDSN, DNLZ, GJB6, S100A7, VSIG4, TRIM21, TLR4

